# positive regulation of protein deacetylation

Organism: Bos taurus
Source: Gene Ontology annotations
Aspect: biological process
Evidence codes: ISS sequence or structural similarity

Any process that increases the rate, frequency, or extent of protein deacetylation, the removal of an acetyl group from a protein amino acid. An acetyl group is CH3CO-, derived from acetic [ethanoic] acid.

Genes annotated directly (1):
- BRMS1 (BRMS1 transcriptional repressor and anoikis regulator): involved in, ISS

Identifier: GO:0090312
Synonyms: positive regulation of protein amino acid deacetylation
Parent terms: is a positive regulation of protein modification process; is a regulation of protein deacetylation
Regulates: positively regulates protein deacetylation
